Phenotype: abnormal piliary canal morphology
Species: Rattus norvegicus
Database: Rat Genome Database, Mammalian Phenotype annotations
Description: any structural anomaly of the tubular connection that is found between the epidermal surface and the most distal part of the hair follicle inner root sheath and contains the hair shaft
Identifier: MP:0030570
Synonyms: abnormal hair canal morphology; abnormal pilary canal morphology
Parent terms: is a abnormal hair follicle morphology

Genes whose perturbation gives this phenotype (1):
- Hr (HR, lysine demethylase and nuclear receptor corepressor): PMID:21325752
